Organism: Homo sapiens
Source: Enrichr library Orphanet Augmented 2021
Set type: genes associated with a disease
Resource: http://www.orphadata.org/

Genes (101):
- ABHD11 (abhydrolase domain containing 11)
- ANKRD54 (ankyrin repeat domain 54)
- ARFIP2 (ARF interacting protein 2)
- ARL16 (ARF like GTPase 16)
- ARRDC1 (arrestin domain containing 1)
- ASPSCR1 (ASPSCR1 tether for SLC2A4, UBX domain containing)
- ATP5F1D (ATP synthase F1 subunit delta)
- ATP5IF1 (ATP synthase inhibitory factor subunit 1)
- ATP5MC2 (ATP synthase membrane subunit c locus 2)
- BBLN (bublin coiled coil protein)
- BUD23 (BUD23 rRNA methyltransferase and ribosome maturation factor)
- C19orf25 (chromosome 19 open reading frame 25)
- CCDC24 (coiled-coil domain containing 24)
- CDK10 (cyclin dependent kinase 10)
- CFAP410 (cilia and flagella associated protein 410)
- CHCHD5 (coiled-coil-helix-coiled-coil-helix domain containing 5)
- CHLSN (cholesin)
- CIAO3 (cytosolic iron-sulfur assembly component 3)
- COQ4 (coenzyme Q4)
- COX4I1 (cytochrome c oxidase subunit 4I1)
- DECR2 (2,4-dienoyl-CoA reductase 2)
- DNAJC30 (DnaJ heat shock protein family (Hsp40) member C30)
- DPM2 (dolichyl-phosphate mannosyltransferase subunit 2, regulatory)
- EXD3 (exonuclease 3'-5' domain containing 3)
- FAAP20 (FA core complex associated protein 20)
- FAM3A (FAM3 metabolism regulating signaling molecule A)
- FASTK (Fas activated serine/threonine kinase)
- FBXL8 (F-box and leucine rich repeat protein 8)
- FCSK (fucose kinase)
- GET4 (guided entry of tail-anchored proteins factor 4)
- GPAA1 (glycosylphosphatidylinositol anchor attachment 1)
- HDHD3 (haloacid dehalogenase like hydrolase domain containing 3)
- INTS11 (integrator complex subunit 11)
- JMJD8 (jumonji domain containing 8)
- KXD1 (KxDL motif containing 1)
- MAGIX (MAGI family member, X-linked)
- MCRIP2 (MAPK regulated corepressor interacting protein 2)
- METTL26 (methyltransferase like 26)
- MICOS13 (mitochondrial contact site and cristae organizing system subunit 13)
- MIGA2 (mitoguardin 2)
- MPST (mercaptopyruvate sulfurtransferase)
- MRPL38 (mitochondrial ribosomal protein L38)
- MRPL4 (mitochondrial ribosomal protein L4)
- MRPL41 (mitochondrial ribosomal protein L41)
- MRPL55 (mitochondrial ribosomal protein L55)
- MRPL57 (mitochondrial ribosomal protein L57)
- NDUFA11 (NADH:ubiquinone oxidoreductase subunit A11)
- NDUFA3 (NADH:ubiquinone oxidoreductase subunit A3)
- NDUFA7 (NADH:ubiquinone oxidoreductase subunit A7)
- NDUFS7 (NADH:ubiquinone oxidoreductase core subunit S7)
- NDUFS8 (NADH:ubiquinone oxidoreductase core subunit S8)
- NELFA (negative elongation factor complex member A)
- NUBP2 (NUBP iron-sulfur cluster assembly factor 2, cytosolic)
- NUDT22 (nudix hydrolase 22)
- OCEL1 (occludin/ELL domain containing 1)
- OGFOD2 (2-oxoglutarate and iron dependent oxygenase domain containing 2)
- OGFOD3 (2-oxoglutarate and iron dependent oxygenase domain containing 3)
- OTUB1 (OTU deubiquitinase, ubiquitin aldehyde binding 1)
- PDCD6 (programmed cell death 6)
- PIGQ (phosphatidylinositol glycan anchor biosynthesis class Q)
- PLEKHJ1 (pleckstrin homology domain containing J1)
- POLR2E (RNA polymerase II, I and III subunit E)
- PPP1R16A (protein phosphatase 1 regulatory subunit 16A)
- PSMG3 (proteasome assembly chaperone 3)
- PTRH1 (peptidyl-tRNA hydrolase 1 homolog)
- QTRT1 (queuine tRNA-ribosyltransferase catalytic subunit 1)
- RAD9A (RAD9 checkpoint clamp component A)
- REX1BD (required for excision 1-B domain containing)
- RHOT2 (ras homolog family member T2)
- RPS19BP1 (ribosomal protein S19 binding protein 1)
- SCAMP4 (secretory carrier membrane protein 4)
- SIVA1 (SIVA1 apoptosis inducing factor)
- SLC35H1 (solute carrier family 35 member H1)
- SMIM7 (small integral membrane protein 7)
- SPACA9 (sperm acrosome associated 9)
- SSR4 (signal sequence receptor subunit 4)
- SSU72 (SSU72 homolog, RNA polymerase II CTD phosphatase)
- STRA13
- TECR (trans-2,3-enoyl-CoA reductase)
- TEX264 (testis expressed 264, ER-phagy receptor)
- TIMM17B (translocase of inner mitochondrial membrane 17B)
- TKFC (triokinase and FMN cyclase)
- TMED4 (transmembrane p24 trafficking protein 4)
- TMEM134 (transmembrane protein 134)
- TMEM222 (transmembrane protein 222)
- TRPT1 (tRNA phosphotransferase 1)
- TRUB2 (TruB pseudouridine synthase family member 2)
- TSLIG3C (tRNA splicing ligase complex subunit 3C)
- TXN2 (thioredoxin 2)
- UQCC3 (ubiquinol-cytochrome c reductase complex assembly factor 3)
- UQCR11 (ubiquinol-cytochrome c reductase, complex III subunit XI)
- URM1 (ubiquitin related modifier 1)
- VPS28 (VPS28 subunit of ESCRT-I)
- VPS4A (vacuolar protein sorting 4 homolog A)
- WDR13 (WD repeat domain 13)
- WDR83OS (WD repeat domain 83 opposite strand)
- ZDHHC24 (zDHHC palmitoyltransferase 24)
- ZFTRAF1 (zinc finger TRAF-type and ring finger containing 1)
- ZNF444 (zinc finger protein 444)
- ZNF500 (zinc finger protein 500)
- ZNHIT1 (zinc finger HIT-type containing 1)

Gene set: Neonatal encephalomyopathy-cardiomyopathy-respiratory distress syndrome ORPHA:457185
